Transcription factor: FOXD4L1 (forkhead box D4 like 1)
Species: Homo sapiens
Database: ChEA3 tissue library, muscle
Content: genes co-expressed with the factor in samples of this tissue

Co-expressed genes (300):
CHST8, HBZ, RP5-875O13.7, MSGN1, RETN, PRSS57, RP1-261G23.4, TMCC1P1, LONRF2P2, RP11-589N15.1, RP11-347H15.2, RP11-342F17.2, EXOC5P1, VN2R19P, AC006427.2, PCMTD1P7, MARK3P3, OR7E148P, TRGV10, RP11-259P6.3, RP11-511I11.1, DNAJB5P1, RP5-874C20.8, H2BP2, CR1L,
CTD-2213F21.1, F9, GSTA9P, RP5-1132H15.3, RP11-1K3.1, RP11-318A15.7, FUT2BP, XXBAC-BPG248L24.12, AC010522.1, AL358852.1, CAPSL, HPCA, FRMPD2B, RP11-567M21.3, FDXACB1, SDR16C5, PMS2P2, AD000671.6, P2RY12, C2CD4B, CYP2D7, C9, SCGN, SEPTIN7P3, SMIM21,
RP11-475E11.9, FRMD7, CD80, RPS3P7, ZSCAN23, KLHL35, CCDC142, ADGRE3, CTD-2349B8.1, CCDC134, POU3F1, EPHX3, P2RY13, C19orf81, AC003002.4, SFTPA1, RFESD, C19orf44, C8orf44-SGK3, RP11-729L2.2, HOXA10-HOXA9, GYPB, GFRAL, PANO1, ADGRF3,
AC018755.18, RP11-490K7.4, CYP2C8, RP11-301M17.1, RP1-169K13.3, UBTFL11, IL23A, RBM14-RBM4, ARHGAP11B, THAP12P7, TEX22, SLC16A14, KCNJ1, ZNF474, NPM1P14, CATIP, PMS2P7, RBAK-RBAKDN, TEFM, ZIC4, CTD-2554C21.1, RP11-1305N21.3, RP11-744K17.8, H1-12P, DNAJC17,
RYKP1, AGAP14P, H4C9, RP11-74C1.2, QRICH1, KDM4D, TRMT10A, DNAI7, TUBA5P, METTL1, CCNB3, ABCB5, ZNF628, IP6K2, CYB5D2, S100A12, RP11-174O3.3, ZNF696, CCDC188, SCUBE2, AHSP, CDPF1, NEMP2, WRAP53, HPGDS,
MTCO1P11, NEK8, BOLA1, SLC9B1, BPIFB1, H2AC25, H2BC6, HBE1, RTL1, MRPL55, AC008686.1, TTPA, AC104389.1, RP11-342F17.1, TRO, RP11-834C11.7, TEX56P, ATRIP, GDF9, MAGED4, GYPA, SYCP3, AGTR2, ZBED8L, SEMA4A,
ZSCAN5A, B9D1, RP11-488L18.4, LNP1, SOX3, CEP83, NCF1B, CTD-3105H18.16, SMG8, RANBP1, UST, DNASE1L2, DBP, RBMX, RPS3AP12, CEP170P1, NOP58, UBAP2, WBP1, HES7, DKC1, VSIG8, AC007906.1, MTERF2, PGAM1P5,
GRM3, SNHG33, TUBBP1, CETN3, ZBED8, ANKRD34A, PCDHB4, ACTRT3, AC003002.6, ZNF566, HEMGN, METTL14, MAGIX, SLC27A2, SYS1-DBNDD2, CCAR1, CCDC28A-AS1, RP11-701H24.9, TRIM62, HSD17B7P2, H2AC12, ZNF2, C10orf55, PPP4R3B, AP4S1,
GPR156, CTC1, RPL21, SEPTIN7P9, NPHP3-ACAD11, MFSD8, LRRIQ3, PSG11, H2BC15, DSCAML1, H3C6, ARHGEF40, CACYBPP2, MTRNR2L3, SUGP1, CTD-2245F17.3, GSTCD, LBX2, TMEM107, H4C16, H2BC18, CTD-3092A11.1, PAFAH2, LRRC37A9P, DDX39B,
ZC3H11B, TRAF2, SLU7, OR7E13P, C12orf57, ZNF317, VAV3, NOP56, GNL3, AKAP3, ELMO3, LRRC36, PPP1R16B, ODAD4, ARHGAP19-SLIT1, CARD9, TMEM79, ZNRD2, GBP1P1, H2BC7, RAB4B-EGLN2, SCNN1G, DCX, TAF10, MAB21L1,
CSKMT, RP11-613M10.9, CCRL2, PAQR5, ATXN7L1, CPA5, INMT-MINDY4, BTN2A3P, RP11-43P5.1, C16orf54, RDH5, RP11-724O16.1, EFHB, ARHGEF33, CCDC89, TMC5, FGFR4, CCR10, CDC5L, SKIDA1, SMIM11B, TLDC2, HES1, BEGAIN, POP4,
RPL7P6, TRAIP, SOWAHA, INSM2, TRGV9, AKNAD1, CCNK, BLTP3A, MEOX2, TMEM156, IWS1, FRS2, TPTE2P5, PSPH, HYAL3, TOP1, CCDC61, SCAND3, DLX6, COL6A4P2, CTDSP2, TAT, ATL1, PROCA1, NUDT4B
